microRNA set: Phase II - Conjugation of compounds
Species: Homo sapiens
Database: miEAA, miRPathDB Reactome mature

microRNAs (3):
hsa-miR-1297, hsa-miR-216b-5p, hsa-miR-4465
